GO term: siderophore metabolic process
Species: Saccharomyces cerevisiae S288C
Database: Gene Ontology annotations
Description: The chemical reactions and pathways involving siderophores, low molecular weight Fe(III)-chelating substances made by aerobic or facultatively anaerobic bacteria, especially when growing under iron deficient conditions. The complexes of Fe(3+)-siderophores have very high stability constants and are taken up by specific transport systems by microorganisms; the subsequent release of iron requires enzymatic action.
Identifier: GO:0009237
Synonyms: siderophore metabolism
Parent terms: is a secondary metabolic process
Aspect: biological process
Evidence codes: IMP mutant phenotype

Genes annotated directly (1):
- ARN2 (siderophore transporter): involved in, IMP PMID:10816729
